Chorion proteins (CHORN)
Drosophila melanogaster, FlyBase gene groups

Identifier: FBgg0001188

Members (9):
- Cp16 (Chorion protein 16)
- Cp7Fc (Chorion protein c at 7F)
- Cp7Fb (Chorion protein b at 7F)
- Cp15 (Chorion protein 15)
- Cp38 (Chorion protein 38)
- Cp36 (Chorion protein 36)
- Cp18 (Chorion protein 18)
- Cp19 (Chorion protein 19)
- Cp7Fa (Chorion protein a at 7F)
